Organism: Mus musculus
Source: Mouse Genome Informatics, Mammalian Phenotype annotations of single-gene genotypes

Genes whose perturbation gives this phenotype (241):
- Scel: Scel<em1(IMPC)Ccpcz>/Scel<em1(IMPC)Ccpcz>
- Prdm8: Prdm8<em1(IMPC)Wtsi>/Prdm8<em1(IMPC)Wtsi>; Prdm8<em1(IMPC)Wtsi>/Prdm8<+>
- Cdkn1b: Cdkn1b<tm1Kin>/Cdkn1b<tm1Kin> PMID:8646779; Cdkn1b<tm1Mlf>/Cdkn1b<tm1Mlf> PMID:8646781; Cdkn1b<tm1Mlf>/Cdkn1b<tm1Mlf> PMID:16537495; 1 more
- Plppr5: Plppr5<em1(IMPC)Ccpcz>/Plppr5<em1(IMPC)Ccpcz>
- Zfat: Zfat<em1(IMPC)Ccpcz>/Zfat<+>
- Spred1: Spred1<em1(IMPC)Ccpcz>/Spred1<em1(IMPC)Ccpcz>
- Errfi1: Errfi1<tm1Gvw>/Errfi1<tm1Gvw> PMID:16087873
- Klk11 (kallikrein related-peptidase 11): Klk11<em1(IMPC)Ccpcz>/Klk11<em1(IMPC)Ccpcz>
- Cdk6: Cdk6<tm3.1Phin>/Cdk6<tm3.1Phin> PMID:21508411
- Fat3: Fat3<em1(IMPC)Ccpcz>/Fat3<em1(IMPC)Ccpcz>
- Gm5148 (predicted gene 5148): Gm5148<em1(IMPC)Ccpcz>/Gm5148<+>
- Gak: Gak<em1(IMPC)Ccpcz>/Gak<+>
- Aadacl4: Aadacl4<em1(IMPC)Ccpcz>/Aadacl4<em1(IMPC)Ccpcz>
- Ubl4b: Ubl4b<em1(IMPC)Ccpcz>/Ubl4b<em1(IMPC)Ccpcz>
- Trim13 (tripartite motif-containing 13): Trim13<em1(IMPC)Tcp>/Trim13<em1(IMPC)Tcp>
- Terb1: Terb1<tm1b(KOMP)Mbp>/Terb1<+>
- Tppp3: Tppp3<em1(IMPC)Ccpcz>/Tppp3<+>
- Prss35: Prss35<em1(IMPC)Ccpcz>/Prss35<em1(IMPC)Ccpcz>
- Igh (immunoglobulin heavy chain complex): Igh<tm1(PAX5)Mbu>/Igh<tm1(PAX5)Mbu> PMID:16968900; Igh<tm1(PAX5)Mbu>/Igh<+> PMID:16968900
- Fam161b: Fam161b<em1(IMPC)Ccpcz>/Fam161b<em1(IMPC)Ccpcz>
- Garin1a: Garin1a<em1(IMPC)Ccpcz>/Garin1a<em1(IMPC)Ccpcz>
- Ascl5: Ascl5<em1(IMPC)Ccpcz>/Ascl5<em1(IMPC)Ccpcz>
- Mogs: Mogs<tm1(KOMP)Vlcg>/Mogs<+>
- Fas: Fas<lpr>/Fas<lpr>; Fas<lpr>/Fas<lpr> PMID:12787314
- Tkfc: Tkfc<em1(IMPC)Ccpcz>/Tkfc<em1(IMPC)Ccpcz>
- Runx2: Runx2<tm1Kish>/Runx2<+> PMID:20375239
- Prss48: Prss48<em1(IMPC)Ccpcz>/Prss48<em1(IMPC)Ccpcz>
- Tnfrsf8: Tnfrsf8<tm1Mak>/Tnfrsf8<tm1Mak> PMID:8598042
- Rnf5: Rnf5<tm1.1(KOMP)Vlcg>/Rnf5<+>
- Arb2a: Arb2a<em2(IMPC)Ccpcz>/Arb2a<em2(IMPC)Ccpcz>
- Fam124a: Fam124a<em1(IMPC)Ccpcz>/Fam124a<em1(IMPC)Ccpcz>
- Golph3: Golph3<em1(IMPC)Tcp>/Golph3<em1(IMPC)Tcp>
- Ccr3 (C-C motif chemokine receptor 3): Ccr3<em1(IMPC)Ccpcz>/Ccr3<em1(IMPC)Ccpcz>
- Klk10: Klk10<em1(IMPC)Ccpcz>/Klk10<em1(IMPC)Ccpcz>
- Fhip2b: Fhip2b<em1(IMPC)Ccpcz>/Fhip2b<em1(IMPC)Ccpcz>
- Ythdf3: Ythdf3<em1(IMPC)Mbp>/Ythdf3<em1(IMPC)Mbp>
- Hhat: Hhat<em1(IMPC)Ccpcz>/Hhat<+>
- Fam227b: Fam227b<em1(IMPC)Ccpcz>/Fam227b<em1(IMPC)Ccpcz>
- Krtap9-5: Krtap9-5<em1(IMPC)Ccpcz>/Krtap9-5<em1(IMPC)Ccpcz>
- Slc38a7: Slc38a7<em1(IMPC)Ccpcz>/Slc38a7<em1(IMPC)Ccpcz>
- Lmod3: Lmod3<em1(IMPC)Mbp>/Lmod3<em1(IMPC)Mbp>
- Fbxo25: Fbxo25<em1(IMPC)Ccpcz>/Fbxo25<em1(IMPC)Ccpcz>
- Krt27: Krt27<em1(IMPC)Ccpcz>/Krt27<em1(IMPC)Ccpcz>
- Clec5a: Clec5a<em1(IMPC)Mbp>/Clec5a<em1(IMPC)Mbp>
- Prss21: Prss21<em1(IMPC)Ccpcz>/Prss21<+>
- Pglyrp4: Pglyrp4<em1(IMPC)Ccpcz>/Pglyrp4<em1(IMPC)Ccpcz>
- Fgd1 (FYVE, RhoGEF and PH domain containing 1): Fgd1<em1(IMPC)Tcp>/Fgd1<+>
- Adrm1 (adhesion regulating molecule 1 26S proteasome ubiquitin receptor): Adrm1<Gt(OST128063)Lex>/Adrm1<Gt(OST128063)Lex> PMID:21048919
- Apbb1ip: Apbb1ip<em1(IMPC)Ccpcz>/Apbb1ip<em1(IMPC)Ccpcz>
- Cer1: Cer1<em1(IMPC)Ccpcz>/Cer1<em1(IMPC)Ccpcz>
- Hycc1: Hycc1<em1(IMPC)Ccpcz>/Hycc1<em1(IMPC)Ccpcz>
- Prss47: Prss47<em1(IMPC)Ccpcz>/Prss47<em1(IMPC)Ccpcz>
- Kcnn4: Kcnn4<em1(IMPC)Ccpcz>/Kcnn4<em1(IMPC)Ccpcz>
- Agpat5: Agpat5<em1(IMPC)Ccpcz>/Agpat5<em1(IMPC)Ccpcz>
- Pold1: Pold1<tm1.1Uchi>/Pold1<tm1.1Uchi> PMID:19145245; Pold1<tm1Uchi>/Pold1<tm1.1Uchi> PMID:19145245
- Irf4: Irf4<em1(IMPC)Mbp>/Irf4<em1(IMPC)Mbp>
- Fmo3: Fmo3<em1(IMPC)Mbp>/Fmo3<em1(IMPC)Mbp>
- Golt1b: Golt1b<tm1b(EUCOMM)Wtsi>/Golt1b<tm1b(EUCOMM)Wtsi>
- Garin2: Garin2<em1(IMPC)Ccpcz>/Garin2<em1(IMPC)Ccpcz>
- Sack1d: Fam83d<em1(IMPC)Ccpcz>/Fam83d<em1(IMPC)Ccpcz>
- Rffl: Rffl<em1(IMPC)Ccpcz>/Rffl<em1(IMPC)Ccpcz>
- Rnf223: Rnf223<em1(IMPC)Ccpcz>/Rnf223<em1(IMPC)Ccpcz>
- Garin1b: Garin1b<em1(IMPC)Ccpcz>/Garin1b<em1(IMPC)Ccpcz>
- Proser2: Proser2<em1(IMPC)Ccpcz>/Proser2<em1(IMPC)Ccpcz>
- Mtap: Mtap<em1(IMPC)Mbp>/Mtap<+>
- Krt33b: Krt33b<em1(IMPC)Ccpcz>/Krt33b<em1(IMPC)Ccpcz>
- Naa38: Naa38<em1(IMPC)Ccpcz>/Naa38<+>
- Kbtbd3 (kelch repeat and BTB (POZ) domain containing 3): Kbtbd3<em1(IMPC)Ccpcz>/Kbtbd3<em1(IMPC)Ccpcz>
- Inpp5d: Inpp5d<m1Btlr>/Inpp5d<m1Btlr>
- Irak4: Irak4<em1(IMPC)Ccpcz>/Irak4<em1(IMPC)Ccpcz>
- H2-Aa: H2-Aa<b-tm1Blt>/H2-Aa<b-tm1Blt> PMID:8398989
- Fam219a (family with sequence similarity 219, member A): Fam219a<em1(IMPC)Ccpcz>/Fam219a<em1(IMPC)Ccpcz>
- Otc: Otc<em1(IMPC)Tcp>/Otc<+>
- Fam167a: Fam167a<em1(IMPC)Ccpcz>/Fam167a<em1(IMPC)Ccpcz>
- Asb16: Asb16<em1(IMPC)Ccpcz>/Asb16<em1(IMPC)Ccpcz>
- Cobl: Cobl<em1(IMPC)Ccpcz>/Cobl<em1(IMPC)Ccpcz>
- Meis3: Meis3<tm1b(EUCOMM)Hmgu>/Meis3<tm1b(EUCOMM)Hmgu>
- Asphd1 (aspartate beta-hydroxylase domain containing 1): Asphd1<em1(IMPC)Ccpcz>/Asphd1<em1(IMPC)Ccpcz>
- Timm13: Timm13<em1(IMPC)Tcp>/Timm13<+>
- Krt34: Krt34<em1(IMPC)Ccpcz>/Krt34<em1(IMPC)Ccpcz>
- Krt1: Krt1<em1(IMPC)Ccpcz>/Krt1<em1(IMPC)Ccpcz>
- Rnf168: Rnf168<tm2b(EUCOMM)Hmgu>/Rnf168<tm2b(EUCOMM)Hmgu>
- Cul9: Cul9<em1(IMPC)Ccpcz>/Cul9<em1(IMPC)Ccpcz>
- Slc24a4: Slc24a4<tm1b(KOMP)Wtsi>/Slc24a4<+>
- Prss54: Prss54<em1(IMPC)Ccpcz>/Prss54<em1(IMPC)Ccpcz>
- Atp1a1: Atp1a1<em1(IMPC)Ccpcz>/Atp1a1<+>
- Ism1: Ism1<em1(IMPC)Ccpcz>/Ism1<em1(IMPC)Ccpcz>
- Gin1: Gin1<em1(IMPC)Mbp>/Gin1<em1(IMPC)Mbp>
- Ccl28: Ccl28<em1(IMPC)Ccpcz>/Ccl28<em1(IMPC)Ccpcz>
- Ror1: Ror1<em1(IMPC)Ccpcz>/Ror1<+>
- Naa25: Naa25<em1(IMPC)Tcp>/Naa25<+>
- Calb1: Calb1<em1(IMPC)Ccpcz>/Calb1<em1(IMPC)Ccpcz>
- Itgb6: Itgb6<em1(IMPC)Ccpcz>/Itgb6<em1(IMPC)Ccpcz>
- Anxa1: Anxa1<em1(IMPC)Ccpcz>/Anxa1<em1(IMPC)Ccpcz>
- Prss57: Prss57<em1(IMPC)Ccpcz>/Prss57<em1(IMPC)Ccpcz>
- Ace2: Ace2<em1(IMPC)Ccpcz>/Ace2<em1(IMPC)Ccpcz>
- Tcf3 (transcription factor 3): Tcf3<tm1Wein>/Tcf3<tm1Wein> PMID:9372963
- Hormad2: Hormad2<em1(IMPC)Ccpcz>/Hormad2<em1(IMPC)Ccpcz>
- Cngb3: Cngb3<em1(IMPC)Ccpcz>/Cngb3<em1(IMPC)Ccpcz>
- Tbata: Tbata<tm1Faf>/Tbata<tm1Faf> PMID:20937703
- Fbxw25: Fbxw25<em1(IMPC)Ccpcz>/Fbxw25<em1(IMPC)Ccpcz>
- Rnf148 (ring finger protein 148): Rnf148<em1(IMPC)Ccpcz>/Rnf148<em1(IMPC)Ccpcz>
- Pip: Pip<tm1Myal>/Pip<tm1Myal> PMID:20052012
- Ccdc198: Ccdc198<em1(IMPC)Ccpcz>/Ccdc198<em1(IMPC)Ccpcz>
- Vegfd: Vegfd<em1(IMPC)Ccpcz>/Vegfd<em1(IMPC)Ccpcz>
- Tcrg: Tcrg<tm1Scar>/Tcrg<tm1Scar> PMID:16034115
- Cabin1: Cabin1<em1(IMPC)Ccpcz>/Cabin1<+>
- Adk (adenosine kinase): Adk<em1(IMPC)Ccpcz>/Adk<+>
- Ptpn22: Ptpn22<tm1.1Kas>/Ptpn22<tm1.1Kas> PMID:21841778
- Rpap3: Rpap3<em1(IMPC)Mbp>/Rpap3<+>
- Churc1: Churc1<tm1b(EUCOMM)Wtsi>/Churc1<tm1b(EUCOMM)Wtsi>
- Hephl1: Hephl1<cw>/Hephl1<cw> PMID:6092692
- Mapkapk3: Mapkapk3<em1(IMPC)Ccpcz>/Mapkapk3<em1(IMPC)Ccpcz>
- Shisal1: Shisal1<em1(IMPC)Ccpcz>/Shisal1<em1(IMPC)Ccpcz>
- Cactin: Cactin<em1(IMPC)Ccpcz>/Cactin<+>
- Dhx8: Dhx8<em1(IMPC)Mbp>/Dhx8<+>
- Rhag: Rhag<em1(IMPC)Ccpcz>/Rhag<em1(IMPC)Ccpcz>
- Pabir2: Pabir2<em1(IMPC)Ccpcz>/Y; Pabir2<em1(IMPC)Ccpcz>/Pabir2<em1(IMPC)Ccpcz>
- Fam120c: Fam120c<em1(IMPC)Ccpcz>/Fam120c<em1(IMPC)Ccpcz>
- Chst2: Chst2<em1(IMPC)Mbp>/Chst2<em1(IMPC)Mbp>
- Pstpip1: Pstpip1<em1(IMPC)Ccpcz>/Pstpip1<em1(IMPC)Ccpcz>
- Babam1: Babam1<em1(IMPC)Ccpcz>/Babam1<em1(IMPC)Ccpcz>
- Ak7 (adenylate kinase 7): Ak7<em1(IMPC)Ccpcz>/Ak7<+>
- Psen2 (presenilin 2): Psen2<em1(IMPC)Ccpcz>/Psen2<em1(IMPC)Ccpcz>
- Tyk2: Tyk2<tm2b(EUCOMM)Hmgu>/Tyk2<tm2b(EUCOMM)Hmgu>
- Kif16b: Kif16b<em1(IMPC)Ccpcz>/Kif16b<em1(IMPC)Ccpcz>
- Ddb1: Ddb1<em1(IMPC)Ccpcz>/Ddb1<+>
- Nxnl2: Nxnl2<em1(IMPC)Ccpcz>/Nxnl2<+>; Nxnl2<em1(IMPC)Ccpcz>/Nxnl2<em1(IMPC)Ccpcz>
- Fnip1: Fnip1<em1(IMPC)Ccpcz>/Fnip1<em1(IMPC)Ccpcz>
- Pla2g5: Pla2g5<em1(IMPC)Ccpcz>/Pla2g5<em1(IMPC)Ccpcz>
- Crx: Crx<em1(IMPC)Ccpcz>/Crx<em1(IMPC)Ccpcz>
- Niban3: Niban3<em1(IMPC)Mbp>/Niban3<em1(IMPC)Mbp>
- Mpl: Mpl<em1(IMPC)Ccpcz>/Mpl<em1(IMPC)Ccpcz>
- Cd28: Cd28<tm1Mak>/Cd28<tm1Mak> PMID:23793062
- Trabd2b: Trabd2b<em2(IMPC)Ccpcz>/Trabd2b<em2(IMPC)Ccpcz>
- Apobec1: Apobec1<em1(IMPC)Ccpcz>/Apobec1<em1(IMPC)Ccpcz>
- Alad: Alad<em1(IMPC)Tcp>/Alad<+>
- Rnf208: Rnf208<em1(IMPC)Ccpcz>/Rnf208<em1(IMPC)Ccpcz>
- Camk4: Camk4<em1(IMPC)Ccpcz>/Camk4<em1(IMPC)Ccpcz>
- Lrrc17: Lrrc17<em1(IMPC)Ccpcz>/Lrrc17<em1(IMPC)Ccpcz>
- Gsdma3: Gsdma3<Ae>/Gsdma3<+> PMID:22155111
- Btbd18: Btbd18<em1(IMPC)Ccpcz>/Btbd18<em1(IMPC)Ccpcz>
- Gpr83: Gpr83<em1(IMPC)Ccpcz>/Gpr83<em1(IMPC)Ccpcz>
- 1700069L16Rik: 1700069L16Rik<em1(IMPC)Mbp>/1700069L16Rik<em1(IMPC)Mbp>
- Klhl1 (kelch-like 1): Klhl1<em1(IMPC)Ccpcz>/Klhl1<em1(IMPC)Ccpcz>
- Tnfrsf10b: Tnfrsf10b<tm1Wsed>/Tnfrsf10b<tm1Wsed> PMID:15713653
- Tyro3: Tyro3<em1(IMPC)Ccpcz>/Tyro3<em1(IMPC)Ccpcz>
- Ptgis (prostaglandin I2 (prostacyclin) synthase): Ptgis<em1(IMPC)Mbp>/Ptgis<em1(IMPC)Mbp>
- Sult1a1: Sult1a1<em1(IMPC)Ccpcz>/Sult1a1<em1(IMPC)Ccpcz>
- Ca6: Car6<em1(IMPC)Ccpcz>/Car6<em1(IMPC)Ccpcz>
- Noxa1: Noxa1<em1(IMPC)Ccpcz>/Noxa1<em1(IMPC)Ccpcz>
- Casp14: Casp14<em1(IMPC)Ccpcz>/Casp14<em1(IMPC)Ccpcz>
- Prss55: Prss55<em1(IMPC)Ccpcz>/Prss55<em1(IMPC)Ccpcz>
- Arl16: Arl16<em1(IMPC)Ccpcz>/Arl16<em1(IMPC)Ccpcz>
- Spryd4: Spryd4<em1(IMPC)Ccpcz>/Spryd4<em1(IMPC)Ccpcz>
- Lrig3: Lrig3<em1(IMPC)Ccpcz>/Lrig3<em1(IMPC)Ccpcz>
- E2f1: E2f1<tm1Meg>/E2f1<tm1Meg> PMID:8653790; E2f1<tm1Meg>/E2f1<tm1Meg> PMID:15470032
- Arg2: Arg2<em1(IMPC)Ccpcz>/Arg2<em1(IMPC)Ccpcz>
- Tmprss2 (transmembrane protease, serine 2): Tmprss2<em1(IMPC)Ccpcz>/Tmprss2<em1(IMPC)Ccpcz>
- Nfe2l2: Nfe2l2<em1(IMPC)Ccpcz>/Nfe2l2<em1(IMPC)Ccpcz>
- Tsc1: Tsc1<em1(IMPC)Ccpcz>/Tsc1<+>
- Card11: Card11<em1(IMPC)Ccpcz>/Card11<em1(IMPC)Ccpcz>
- Vamp4: Vamp4<em1(IMPC)Ccpcz>/Vamp4<em1(IMPC)Ccpcz>
- Fbxw18: Fbxw18<em1(IMPC)Ccpcz>/Fbxw18<+>
- tlss: tlss/tlss
- Fgf20: Fgf20<em1(IMPC)Ccpcz>/Fgf20<em1(IMPC)Ccpcz>
- Btbd7: Btbd7<em1(IMPC)Ccpcz>/Btbd7<em1(IMPC)Ccpcz>
- Pten: Pten<tm1Rps>/Pten<+> PMID:9990064
- Tekt1: Tekt1<em1(IMPC)Ccpcz>/Tekt1<em1(IMPC)Ccpcz>
- Carmil2: Carmil2<bas>/Carmil2<bas> PMID:23793062
- Mmp20: Mmp20<em1(IMPC)Ccpcz>/Mmp20<em1(IMPC)Ccpcz>
- Ube2n: Ube2n<em1(IMPC)Ccpcz>/Ube2n<+>
- Skida1: Skida1<tm1.1(KOMP)Wtsi>/Skida1<+>; Skida1<tm1.1(KOMP)Wtsi>/Skida1<tm1.1(KOMP)Wtsi>
- Krtap7-1: Krtap7-1<em1(IMPC)Ccpcz>/Krtap7-1<em1(IMPC)Ccpcz>
- Dtx4: Dtx4<em1(IMPC)Ccpcz>/Dtx4<+>
- Hcls1: Hcls1<em1(IMPC)Ccpcz>/Hcls1<em1(IMPC)Ccpcz>
- Clock: Clock<em1(IMPC)Ccpcz>/Clock<em1(IMPC)Ccpcz>
- Krt72: Krt72<em1(IMPC)Ccpcz>/Krt72<em1(IMPC)Ccpcz>
- Cd38: Cd38<em1(IMPC)Ccpcz>/Cd38<em1(IMPC)Ccpcz>
- Canx: Canx<em1(IMPC)Ccpcz>/Canx<+>; Canx<em1(IMPC)Ccpcz>/Canx<em1(IMPC)Ccpcz>
- Cobll1: Cobll1<em1(IMPC)Ccpcz>/Cobll1<em1(IMPC)Ccpcz>
- Lgr6: Lgr6<em1(IMPC)Ccpcz>/Lgr6<em1(IMPC)Ccpcz>
- Fam81a: Fam81a<em1(IMPC)Ccpcz>/Fam81a<em1(IMPC)Ccpcz>
- Fbxw16: Fbxw16<em1(IMPC)Ccpcz>/Fbxw16<+>
- Prss12: Prss12<em1(IMPC)Ccpcz>/Prss12<em1(IMPC)Ccpcz>
- Mfng: Mfng<em1(IMPC)Ccpcz>/Mfng<em1(IMPC)Ccpcz>
- Fasl: Fasl<del1Hong>/Fasl<del1Hong> PMID:16935260
- Oas1c: Oas1c<em1(IMPC)Ccpcz>/Oas1c<em1(IMPC)Ccpcz>
- Dcaf15: Dcaf15<tm1a(EUCOMM)Hmgu>/Dcaf15<tm1a(EUCOMM)Hmgu>
- Ptprz1: Ptprz1<em1(IMPC)Ccpcz>/Ptprz1<em1(IMPC)Ccpcz>
- Zc2hc1c: Zc2hc1c<em1(IMPC)Ccpcz>/Zc2hc1c<em1(IMPC)Ccpcz>
- Amelx: Amelx<em1(IMPC)Ccpcz>/Y; Amelx<em1(IMPC)Ccpcz>/Amelx<em1(IMPC)Ccpcz>
- H4c16: H4c16<em1(IMPC)Mbp>/H4c16<em1(IMPC)Mbp>
- Gabra5: Gabra5<em1(IMPC)Ccpcz>/Gabra5<em1(IMPC)Ccpcz>
- Asb1: Asb1<em1(IMPC)Ccpcz>/Asb1<em1(IMPC)Ccpcz>
- Asah1: Asah1<tm1Medin>/Asah1<tm1Medin> PMID:23681708
- Chuk: Chuk<em1(IMPC)Ccpcz>/Chuk<+>
- Rlim: Rlim<em1(IMPC)Rbrc>/Rlim<+>
- Ikzf1: Ikzf1<tm1.1(Pax5)Mbu>/Ikzf1<+> PMID:16968900; Ikzf1<tm1Kge>/Ikzf1<+> PMID:7585946
- Nfatc2: Nfatc2<tm1Srf>/Nfatc2<tm1Srf> PMID:9710223
- Marveld3 (MARVEL (membrane-associating) domain containing 3): Marveld3<em1(IMPC)Ccpcz>/Marveld3<em1(IMPC)Ccpcz>
- Mmp13 (matrix metallopeptidase 13): Mmp13<em1(IMPC)Ccpcz>/Mmp13<em1(IMPC)Ccpcz>
- Thoc1: Thoc1<em1(IMPC)Ccpcz>/Thoc1<+>
- Klhl6: Klhl6<em1(IMPC)Ccpcz>/Klhl6<em1(IMPC)Ccpcz>
- Prss33: Prss33<em1(IMPC)Ccpcz>/Prss33<em1(IMPC)Ccpcz>
- Gdf6: Gdf6<em1(IMPC)Ccpcz>/Gdf6<+>
- Lhx5 (LIM homeobox protein 5): Lhx5<em1(IMPC)Ccpcz>/Lhx5<+>
- Krt33a (keratin 33A): Krt33a<em1(IMPC)Ccpcz>/Krt33a<em1(IMPC)Ccpcz>
- Cops8: Cops8<em1(IMPC)Ccpcz>/Cops8<+>
- Abca5: Abca5<em1(IMPC)Ccpcz>/Abca5<em1(IMPC)Ccpcz>
- Nuggc: Nuggc<em1(IMPC)Ccpcz>/Nuggc<em1(IMPC)Ccpcz>
- Trex1: Trex1<em1(IMPC)Ccpcz>/Trex1<em1(IMPC)Ccpcz>
- Aim2: Aim2<em1(IMPC)Ccpcz>/Aim2<em1(IMPC)Ccpcz>
- Rras2: Rras2<em1(IMPC)Ccpcz>/Rras2<em1(IMPC)Ccpcz>
- Cimap1b: Cimap1b<em1(IMPC)Ccpcz>/Cimap1b<em1(IMPC)Ccpcz>
- Polr1b: Polr1b<em1(IMPC)Tcp>/Polr1b<+>
- Ung: Ung<tm1Tld>/Ung<tm1Tld> PMID:12934097
- Clnk (cytokine-dependent hematopoietic cell linker): Clnk<em1(IMPC)Ccpcz>/Clnk<em1(IMPC)Ccpcz>
- Fam185a: Fam185a<em1(IMPC)Ccpcz>/Fam185a<em1(IMPC)Ccpcz>
- Bbs12: Bbs12<em1(IMPC)Ccpcz>/Bbs12<+>
- Nfam1: Nfam1<em1(IMPC)Ccpcz>/Nfam1<em1(IMPC)Ccpcz>
- Sox14: Sox14<em1(IMPC)Ccpcz>/Sox14<+>; Sox14<em1(IMPC)Ccpcz>/Sox14<em1(IMPC)Ccpcz>
- Psmb11: Psmb11<em1(IMPC)Ccpcz>/Psmb11<em1(IMPC)Ccpcz>
- Ets1: Ets1<tm1.1Dds>/Ets1<tm1.1Dds> PMID:17339335; Ets1<tm1.1Dds>/Ets1<+> PMID:17339335
- Sall3: Sall3<tm1.1(KOMP)Mbp>/Sall3<+>
- Rnasel: Rnasel<tm1Slvm>/Rnasel<tm1Slvm> PMID:9351818
- Fam53a: Fam53a<em1(IMPC)Ccpcz>/Fam53a<em1(IMPC)Ccpcz>
- Otop1: Otop1<em1(IMPC)Ccpcz>/Otop1<em1(IMPC)Ccpcz>
- Shprh: Shprh<em1(IMPC)Tcp>/Shprh<em1(IMPC)Tcp>
- Ano2: Ano2<em1(IMPC)Ccpcz>/Ano2<em1(IMPC)Ccpcz>
- Syngr1: Syngr1<em1(IMPC)Ccpcz>/Syngr1<em1(IMPC)Ccpcz>
- Pgc: Pgc<em1(IMPC)Ccpcz>/Pgc<em1(IMPC)Ccpcz>
- Tcaf2: Tcaf2<em1(IMPC)Ccpcz>/Tcaf2<em1(IMPC)Ccpcz>
- Asb5: Asb5<em1(IMPC)Ccpcz>/Asb5<em1(IMPC)Ccpcz>
- Spink13: Spink13<em1(IMPC)Ccpcz>/Spink13<em1(IMPC)Ccpcz>
- Spata31f3: Spata31f3<em1(IMPC)Ccpcz>/Spata31f3<em1(IMPC)Ccpcz>
- Odaph: Odaph<em1(IMPC)Ccpcz>/Odaph<em1(IMPC)Ccpcz>
- Marchf3: Marchf3<tm1b(EUCOMM)Hmgu>/Marchf3<tm1b(EUCOMM)Hmgu>
- Vnn3: Vnn3<em1(IMPC)Ccpcz>/Vnn3<em1(IMPC)Ccpcz>
- Fbxw20: Fbxw20<em1(IMPC)Ccpcz>/Fbxw20<em1(IMPC)Ccpcz>
- Tnfrsf25 (tumor necrosis factor receptor superfamily, member 25): Tnfrsf25<tm1Mjo>/Tnfrsf25<tm1Mjo> PMID:11313471

Further genes annotated to more specific terms (37):
Il10, Lcn2, Cdkn2c, Thap4, Gprc6a, Stk4, Soat1, Pttg1, Sac3d1, Sit1, Bok, Slc22a6, Cish, Gadd45a, Zfp14, Ryr2, Cdkn2a, Klf13, Erap1, Brca2, Ppargc1a, Kiss1r, Zfp871, Lgals9, Bhlhe40,
Ttc9, Selenbp1, Cyld, Vdr, anx, Foxn1, Usp17lc, Il2rg, Mc2r, Trp53, Aktip, Tnfsf10

Phenotype: enlarged thymus
increased size of thymus
Identifier: MP:0000709
Synonyms: increased thymus size
Parent terms: is a abnormal thymus size
Child terms with annotated genes: thymus hyperplasia (31); increased thymus weight (22)
